Organism: Homo sapiens
Source: MSigDB 2026.2.Hs, Human Phenotype Ontology

Members (19):
ELANE, TCIRG1, IRF4, TNFRSF1A, ALG12, NFKB2, HLA-DRB1, SRP19, XIAP, CLPB, PTPN22, HLA-DPB1, SLC29A3, P4HA2, GFI1, HLA-B, CXCR4, SH2D1A, FLT3LG

Gene set: HP_PHARYNGITIS
Pharyngitis. Inflammation (due to infection or irritation) of the pharynx. []
Exact source: HP:0025439
